Phenotype: decreased susceptibility to pharmacologically induced seizures
Species: Mus musculus
Database: Mouse Genome Informatics, Mammalian Phenotype annotations of single-gene genotypes
Description: ability to withstand doses of pharmacological drugs that induce seizure activity in normal animals; exhibit a higher threshold to induce seizure activity
Identifier: MP:0002887
Synonyms: resistance to pharmacologically induced seizures
Parent terms: is a abnormal seizure response to pharmacological agent; is a decreased susceptibility to induction of seizure by inducing agent

Genes whose perturbation gives this phenotype (30):
- Shank3 (SH3 and multiple ankyrin repeat domains 3): Shank3<tm1.1Cya>/Shank3<tm1.1Cya> PMID:31275112
- P2rx6 (purinergic receptor P2X, ligand-gated ion channel, 6): P2rx6<tm1Dgen>/P2rx6<tm1Dgen>
- Cacna1g (calcium channel, voltage-dependent, T type, alpha 1G subunit): Cacna1g<tm1Hssh>/Cacna1g<tm1Hssh> PMID:11498049
- Trpc5 (transient receptor potential cation channel, subfamily C, member 5): Trpc5<tm1.1Lbi>/Trpc5<tm1.1Lbi> PMID:23188715; Trpc5<tm1.1Lbi>/Y PMID:23188715
- Chrna5 (cholinergic receptor, nicotinic, alpha polypeptide 5): Chrna5<tm1Mdb>/Chrna5<tm1Mdb> PMID:14996991
- Sez6 (seizure related gene 6): Sez6<tm1.1Sest>/Sez6<tm1.1Sest> PMID:18031681
- Gabrg2 (gamma-aminobutyric acid type A receptor, subunit gamma 2): Gabrg2<tm2Spet>/Gabrg2<+> PMID:23196213
- Clcn3 (chloride channel, voltage-sensitive 3): Clcn3<tm1Lamb>/Clcn3<tm1Lamb> PMID:12470859
- Ppp1r9b (protein phosphatase 1, regulatory subunit 9B): Ppp1r9b<tm1Jfe>/Ppp1r9b<tm1Jfe> PMID:10922077
- Npy (neuropeptide Y): Npy<tm2Rpa>/Npy<tm2Rpa> PMID:16339312
- tmgc61: tmgc61/tmgc61
- Panx1 (pannexin 1): Panx1<tm1.1Fama>/Panx1<tm1.1Fama> PMID:21949881; Panx1<tm1a(KOMP)Wtsi>/Panx1<tm1a(KOMP)Wtsi> PMID:21949881
- Mapk10 (mitogen-activated protein kinase 10): Mapk10<tm1Flv>/Mapk10<tm1Flv> PMID:9349820
- Ckb (creatine kinase, brain): Ckb<tm1Bew>/Ckb<tm1Bew> PMID:12059977
- Kdm1a (lysine (K)-specific demethylase 1A): Kdm1a<tm1Ebg>/Kdm1a<tm1Ebg> PMID:24735673
- Grm5 (glutamate receptor, metabotropic 5): Grm5<tm1Dgen>/Grm5<tm1Dgen>
- Grin1 (glutamate receptor, ionotropic, NMDA1 (zeta 1)): Grin1<tm1Blt>/Grin1<tm1Blt> PMID:10818139
- Slc6a11 (solute carrier family 6 (neurotransmitter transporter, GABA), member 11): Slc6a11<tm1Dgen>/Slc6a11<+>
- Jun (Jun proto-oncogene, AP-1 transcription factor subunit): Jun<tm2.1Wag>/Jun<tm2.1Wag> PMID:10080190
- Chrnb4 (cholinergic receptor, nicotinic, beta polypeptide 4): Chrnb4<tm1Mdb>/Chrnb4<tm1Mdb> PMID:14996991
- Fgf22 (fibroblast growth factor 22): Fgf22<tm1Dgen>/Fgf22<tm1Dgen> PMID:20505669
- Iqsec2 (IQ motif and Sec7 domain 2): Iqsec2<em1Frk>/Y PMID:31978606
- Mapt (microtubule-associated protein tau): Mapt<tm1Hnd>/Mapt<+> PMID:17478722; Mapt<tm1Hnd>/Mapt<tm1Hnd> PMID:17478722
- Grik2 (glutamate receptor, ionotropic, kainate 2 (beta 2)): Grik2<tm1Sfh>/Grik2<tm1Sfh> PMID:9580260
- Slc7a8 (solute carrier family 7 (cationic amino acid transporter, y+ system), member 8): Slc7a8<tm1Dgen>/Slc7a8<tm1Dgen>
- Slc4a10 (solute carrier family 4, sodium bicarbonate cotransporter-like, member 10): Slc4a10<tm1.1Cahb>/Slc4a10<tm1.1Cahb> PMID:18165320
- Akap5 (A kinase anchor protein 5): Akap5<tm1.1Jsco>/Akap5<tm1.1Jsco> PMID:18711127
- Gria3 (glutamate receptor, ionotropic, AMPA3 (alpha 3)): Gria3<tm1Dgen>/Y
- Trim3 (tripartite motif-containing 3): Trim3<tm1Mak>/Trim3<tm1Mak> PMID:20543135
- Scn8a (sodium channel, voltage-gated, type VIII, alpha): Scn8a<med>/Scn8a<+> PMID:17881658; Scn8a<med-jo>/Scn8a<+> PMID:17881658
